Organism: Mus musculus
Source: MSigDB 2026.2.Mm, Mammalian Phenotype Ontology

Members (9):
Cilk1, Enpp1, Etl4, Ky, Mecom, Norad, Npr3, Qrfpr, T

Gene set: MP_ABNORMAL_NUCLEUS_PULPOSUS_MORPHOLOGY
any structural anomaly of the jelly-like substance in the middle of the spinal disc which is a remnant of the notochord
Exact source: MP:0006392
